Gene set: MP_DECREASED_THYROXINE_LEVEL
Species: Mus musculus
Database: MSigDB 2026.2.Mm, Mammalian Phenotype Ontology
Description: less than the normal concentration of the major hormone derived from the thyroid gland; it normally affects cellular metabolism
Exact source: MP:0005471

Members (47):
4931414P19Rik, Akt1, Ap1g1, B4galt1, Cand2, Crym, Ctsl, Cxcr2, Dio3, Duox2, Duoxa2, Gcnt4, Gdap2, Ggt1, Ghr, Hpn, Itprid2, Lhx3, Mchr1, Med1, Ncf2, Ncor1, Oat, Pax8, Pdyn,
Pnpla7, Pomc, Pou1f1, Prlr, Runx2, Sirt1, Slc16a2, Slc26a7, Slc30a10, Slc5a5, Slco1c1, Smpd3, Tg, Thra, Thrb, Tpst2, Trh, Trhr, Tshr, Ttr, Ucp1, Vgf
